Organism: Homo sapiens
Source: Gene Ontology annotations
Aspect: biological process
Evidence codes: IBA biological aspect of ancestor; IDA direct assay; IEA electronic annotation; IEP expression pattern; IMP mutant phenotype; ISS sequence or structural similarity; TAS traceable author statement

Genes annotated directly (54):
- ANKRD1 (ankyrin repeat domain 1): involved in, IDA (occurs in metanephric podocyte) PMID:17239933
- AQP1 (aquaporin 1 (Colton blood group)): involved in, IDA PMID:19268465
- BAD (BCL2 associated agonist of cell death): involved in, IEP PMID:19593445
- BAK1 (BCL2 antagonist/killer 1): involved in, IEP PMID:19593445
- BCL10 (BCL10 immune signaling adaptor): involved in, IEP PMID:19593445
- BNIP3 (BCL2 interacting protein 3): involved in, IEP PMID:19593445
- CASP1 (caspase 1): involved in, IEP PMID:19593445
- CASP2 (caspase 2): involved in, IEP PMID:19593445
- CASP5 (caspase 5): involved in, IEP PMID:19593445
- CASP8 (caspase 8): involved in, IEP PMID:19593445
- CASP8AP2 (caspase 8 associated protein 2): involved in, IEP PMID:19593445
- CD40 (CD40 molecule): involved in, IEP PMID:19593445
- CHEK1 (checkpoint kinase 1): involved in, IEP PMID:19593445
- CNN2 (calponin 2): acts upstream of or within, IDA PMID:16236705
- CRADD (CARD and death domain containing adaptor protein): involved in, IEP PMID:19593445
- F11R (F11 receptor): involved in, IDA PMID:26985018
- FADD (Fas associated via death domain): involved in, IEP PMID:19593445
- FAS (Fas cell surface death receptor): involved in, IEP PMID:19593445
- GAB1 (GRB2 associated binding protein 1): acts upstream of, TAS (occurs in umbilical artery endothelial cell) PMID:26706435
- GADD45A (growth arrest and DNA damage inducible alpha): involved in, IEP PMID:19593445
- HABP4 (hyaluronan binding protein 4): involved in, ISS; IEA
- IL1B (interleukin 1 beta): involved in, IEP PMID:19593445
- IRF1 (interferon regulatory factor 1): involved in, IEP PMID:19593445
- KCNK4 (potassium two pore domain channel subfamily K member 4): involved in, IDA PMID:22282805; IDA PMID:26919430
- LTBR (lymphotoxin beta receptor): involved in, IEP PMID:19593445
- MAP2K4 (mitogen-activated protein kinase kinase 4): involved in, IEP PMID:19593445
- MAP3K1 (mitogen-activated protein kinase kinase kinase 1): involved in, IEP PMID:19593445
- MAP3K14 (mitogen-activated protein kinase kinase kinase 14): involved in, IEP PMID:19593445
- MAP3K2 (mitogen-activated protein kinase kinase kinase 2): involved in, IEP PMID:19593445
- MAPK3 (mitogen-activated protein kinase 3): involved in, IEP PMID:19593445
- MAPK8 (mitogen-activated protein kinase 8): involved in, IEP PMID:19593445
- MYD88 (MYD88 innate immune signal transduction adaptor): involved in, IEP PMID:19593445
- NFKB1 (nuclear factor kappa B subunit 1): involved in, IEP PMID:19593445
- PDE2A (phosphodiesterase 2A): involved in, ISS
- PECAM1 (platelet and endothelial cell adhesion molecule 1): acts upstream of, IMP (occurs in umbilical artery endothelial cell) PMID:26706435 | involved in, IMP (occurs in endothelial cell of umbilical vein) PMID:15985432
- PIEZO1 (piezo type mechanosensitive ion channel component 1 (Er blood group)): involved in, IBA
- PIEZO2 (piezo type mechanosensitive ion channel component 2): involved in, IBA
- PTGER4 (prostaglandin E receptor 4): involved in, ISS
- PTPN11 (protein tyrosine phosphatase non-receptor type 11): acts upstream of, IMP (occurs in umbilical artery endothelial cell) PMID:26706435
- SLC9A1 (solute carrier family 9 member A1): involved in, TAS PMID:17565280
- SOX9 (SRY-box transcription factor 9): involved in, IEA; ISS PMID:21512138
- TEK (TEK receptor tyrosine kinase): involved in, IMP (occurs in endothelial cell of umbilical vein) PMID:15985432
- TLR3 (toll like receptor 3): involved in, IEP PMID:19593445
- TLR4 (toll like receptor 4): involved in, IEP PMID:19593445
- TLR5 (toll like receptor 5): involved in, IEP PMID:19593445
- TLR7 (toll like receptor 7): involved in, IEP PMID:19593445
- TLR8 (toll like receptor 8): involved in, IEP PMID:19593445
- TMEM150C (transmembrane protein 150C): involved in, ISS; IEA
- TMEM87A (transmembrane protein 87A): involved in, IMP PMID:32228863
- TNFRSF10A (TNF receptor superfamily member 10a): involved in, IEP PMID:19593445; IEA
- TNFRSF10B (TNF receptor superfamily member 10b): involved in, IEP PMID:19593445; IEA
- TNFRSF1A (TNF receptor superfamily member 1A): involved in, IEP PMID:19593445
- TNFRSF8 (TNF receptor superfamily member 8): involved in, IEP PMID:19593445
- TNFSF14 (TNF superfamily member 14): involved in, IEP PMID:19593445

Genes annotated directly: involved in, IEA (19):
CYBA, ATP1A2, DAG1, FGF2, HSP90AA1, IL13, SLC2A1, MAG, ITGB3, GOT1, NPPA, SLC38A2, GCLC, TGFB1, BMP6, PLEC, KCNJ2, COL1A1, ITGA2

GO term: cellular response to mechanical stimulus
Any process that results in a change in state or activity of a cell (in terms of movement, secretion, enzyme production, gene expression, etc.) as a result of a mechanical stimulus.
Identifier: GO:0071260
Synonyms: cellular mechanical stimulus response
Parent terms: is a response to mechanical stimulus; is a cellular response to abiotic stimulus; is a cellular response to external stimulus
